Cell type: Dendritic cell, Peripheral blood, Acute Myeloid Leukemia
Species: Homo sapiens
Database: CellMarker 2.0
Cell Ontology: CL:0000451
Papers: Multidimensional study of the heterogeneity of leukemia cells in t(8;21) acute myelogenous leukemia identifies the subtype with poor outcome. Proceedings of the National Academy of Sciences of the United States of America 2020 (PMID 32747558)
Tissue: Peripheral blood
Condition: Acute Myeloid Leukemia

Marker genes (4):
- FCER1A (Fc epsilon receptor Ia): experiment (PMID 32747558)
- HPGD (15-hydroxyprostaglandin dehydrogenase): experiment (PMID 32747558)
- IL5RA (interleukin 5 receptor subunit alpha): experiment (PMID 32747558)
- MS4A3 (membrane spanning 4-domains A3): experiment (PMID 32747558)
